Classic congenital adrenal hyperplasia due to 21-hydroxylase deficiency, simple virilizing form ORPHA:315311
Homo sapiens, Enrichr library Orphanet Augmented 2021

Set type: genes associated with a disease
Resource: http://www.orphadata.org/

Genes (101):
- A1BG (alpha-1-B glycoprotein)
- ABCG5 (ATP binding cassette subfamily G member 5)
- ABCG8 (ATP binding cassette subfamily G member 8)
- ACSM5 (acyl-CoA synthetase medium chain family member 5)
- ACSM5P1 (acyl-CoA synthetase medium chain family member 5 pseudogene 1)
- AFM (afamin)
- AGXT (alanine--glyoxylate aminotransferase)
- AGXT2 (alanine--glyoxylate aminotransferase 2)
- ALB (albumin)
- AOC4P (amine oxidase copper containing 4, pseudogene)
- APCS (amyloid P component, serum)
- APOA2 (apolipoprotein A2)
- APOA5 (apolipoprotein A5)
- APOC3 (apolipoprotein C3)
- ASGR1 (asialoglycoprotein receptor 1)
- ASGR2 (asialoglycoprotein receptor 2)
- C2 (complement C2)
- C3P1 (complement 3 precursor pseudogene)
- C4A (complement C4A (Chido/Rodgers blood group))
- C4B (complement C4B (Chido/Rodgers blood group))
- C4BPA (complement component 4 binding protein alpha)
- C6 (complement C6)
- C8A (complement C8 alpha chain)
- C8B (complement C8 beta chain)
- C9 (complement C9)
- CETP (cholesteryl ester transfer protein)
- CFHR1 (complement factor H related 1)
- CFHR2 (complement factor H related 2)
- CFHR5 (complement factor H related 5)
- CHRNE (cholinergic receptor nicotinic epsilon subunit)
- CRP (C-reactive protein)
- CSAD (cysteine sulfinic acid decarboxylase)
- CYP17A1 (cytochrome P450 family 17 subfamily A member 1)
- CYP21A1P (cytochrome P450 family 21 subfamily A member 1, pseudogene)
- CYP21A2 (cytochrome P450 family 21 subfamily A member 2)
- CYP2A6 (cytochrome P450 family 2 subfamily A member 6)
- CYP7A1 (cytochrome P450 family 7 subfamily A member 1)
- CYP8B1 (cytochrome P450 family 8 subfamily B member 1)
- DAO (D-amino acid oxidase)
- DPYS (dihydropyrimidinase)
- F11 (coagulation factor XI)
- F13B (coagulation factor XIII B chain)
- F2 (coagulation factor II, thrombin)
- F5 (coagulation factor V)
- F9 (coagulation factor IX)
- FCN2 (ficolin 2)
- G6PC1 (glucose-6-phosphatase catalytic subunit 1)
- GBP7 (guanylate binding protein 7)
- GCKR (glucokinase regulator)
- GNPTG (N-acetylglucosamine-1-phosphate transferase subunit gamma)
- HAMP (hepcidin antimicrobial peptide)
- HAO1 (hydroxyacid oxidase 1)
- HP (haptoglobin)
- HPR (haptoglobin-related protein)
- HPX (hemopexin)
- HRG (histidine rich glycoprotein)
- IGFALS (insulin like growth factor binding protein acid labile subunit)
- IL27 (interleukin 27)
- ITIH1 (inter-alpha-trypsin inhibitor heavy chain 1)
- ITIH2 (inter-alpha-trypsin inhibitor heavy chain 2)
- ITIH3 (inter-alpha-trypsin inhibitor heavy chain 3)
- ITIH4 (inter-alpha-trypsin inhibitor heavy chain 4)
- KNG1 (kininogen 1)
- LCAT (lecithin-cholesterol acyltransferase)
- LIPC (lipase C, hepatic type)
- LPA (lipoprotein(a))
- MBL2 (mannose binding lectin 2)
- N4BP2L1 (NEDD4 binding protein 2 like 1)
- NAT8 (N-acetyltransferase 8 (putative))
- ORM1 (orosomucoid 1)
- ORM2 (orosomucoid 2)
- PGLYRP2 (peptidoglycan recognition protein 2)
- PLG (plasminogen)
- PLIN5 (perilipin 5)
- PRG4 (proteoglycan 4)
- PRODH2 (proline dehydrogenase 2)
- SAA4 (serum amyloid A4, constitutive)
- SDS (serine dehydratase)
- SERPINA11 (serpin family A member 11)
- SERPINA4 (serpin family A member 4)
- SERPINA7 (serpin family A member 7)
- SERPINC1 (serpin family C member 1)
- SERPINF2 (serpin family F member 2)
- SERPING1 (serpin family G member 1)
- SHFL (shiftless antiviral inhibitor of ribosomal frameshifting)
- SLC17A1 (solute carrier family 17 member 1)
- SLC17A2 (solute carrier family 17 member 2)
- SLC17A3 (solute carrier family 17 member 3)
- SLC22A1 (solute carrier family 22 member 1)
- SLC22A7 (solute carrier family 22 member 7)
- SLC25A47 (solute carrier family 25 member 47)
- SLC7A9 (solute carrier family 7 member 9)
- SULT2A1 (sulfotransferase family 2A member 1)
- TAT (tyrosine aminotransferase)
- TMEM176A (transmembrane protein 176A)
- TNXA (tenascin XA (pseudogene))
- TNXB (tenascin XB)
- UGT2B10 (UDP glucuronosyltransferase family 2 member B10)
- UGT2B4 (UDP glucuronosyltransferase family 2 member B4)
- UPB1 (beta-ureidopropionase 1)
- UROC1 (urocanate hydratase 1)
